abnormal pulmonary pressure
Mus musculus, Mouse Genome Informatics, Mammalian Phenotype annotations of single-gene genotypes

altered tension of the blood within the pulmonary arteries

Identifier: MP:0003547
Parent terms: is a abnormal cardiovascular system physiology
Child terms with annotated genes: increased pulmonary artery pressure (15); decreased pulmonary artery pressure (1)

Genes whose perturbation gives this phenotype (3):
- Nos3 (nitric oxide synthase 3, endothelial cell): Nos3<tm1Plh>/Nos3<tm1Plh> PMID:10484454
- Vegfb (vascular endothelial growth factor B): Vegfb<tm1Gfk>/Vegfb<tm1Gfk> PMID:12123775
- Nol3 (nucleolar protein 3 (apoptosis repressor with CARD domain)): Nol3<tm1.1Rnkt>/Nol3<tm1.1Rnkt> PMID:22082675

Further genes annotated to more specific terms (14):
- Bmpr2 (bone morphogenetic protein receptor type 2)
- Atp13a3 (ATPase type 13A3)
- Ada (adenosine deaminase)
- Cav1 (caveolin 1, caveolae protein)
- S100a1 (S100 calcium binding protein A1)
- Lmna (lamin A)
- Ace2 (angiotensin converting enzyme 2)
- Aplnr (apelin receptor)
- Nppa (natriuretic peptide type A)
- Erg (ETS transcription factor)
- Vhl (von Hippel-Lindau tumor suppressor)
- Adora2a (adenosine A2a receptor)
- Cavin1 (caveolae associated 1)
- Vip (vasoactive intestinal polypeptide)
